Disease: developmental and epileptic encephalopathy 47
Species: Danio rerio
Database: Alliance of Genome Resources disease annotations
Description: A developmental and epileptic encephalopathy characterized by onset in the first days or weeks of life of intractable seizures, developmental regression after seizure onset, intellectual disability, and neurologic impairment that has material basis in heterozygous mutation in the FGF12 gene on chromosome 3q28.
Identifier: DOID:0080425
Synonyms: DEE47; early infantile epileptic encephalopathy 47; EIEE47
Parent terms: is a early infantile epileptic encephalopathy; is a autosomal dominant disease; is a developmental and epileptic encephalopathy
Evidence codes: IEA electronic annotation

Associated genes (16):
- fgf22 (fibroblast growth factor 22): implicated via orthology, IEA based on bnl (Dme)
- fgf6a (fibroblast growth factor 6a): implicated via orthology, IEA based on bnl (Dme)
- fgf10b (fibroblast growth factor 10b): implicated via orthology, IEA based on bnl (Dme)
- fgf3 (fibroblast growth factor 3): implicated via orthology, IEA based on bnl (Dme)
- fgf20a (fibroblast growth factor 20a): implicated via orthology, IEA based on bnl (Dme)
- fgf10a (fibroblast growth factor 10a): implicated via orthology, IEA based on bnl (Dme)
- fgf16 (fibroblast growth factor 16): implicated via orthology, IEA based on bnl (Dme)
- fgf11a (fibroblast growth factor 11a): implicated via orthology, IEA based on bnl (Dme)
- fgf14 (fibroblast growth factor 14): implicated via orthology, IEA based on bnl (Dme)
- fgf12a (fibroblast growth factor 12a): implicated via orthology, IEA based on FGF12 (Hsa), bnl (Dme)
- fgf12b (fibroblast growth factor 12b): implicated via orthology, IEA based on FGF12 (Hsa), bnl (Dme)
- fgf20b (fibroblast growth factor 20b): implicated via orthology, IEA based on bnl (Dme)
- fgf13a (fibroblast growth factor 13a): implicated via orthology, IEA based on bnl (Dme)
- fgf5 (fibroblast growth factor 5): implicated via orthology, IEA based on bnl (Dme)
- fgf4 (fibroblast growth factor 4): implicated via orthology, IEA based on bnl (Dme)
- fgf6b (fibroblast growth factor 6b): implicated via orthology, IEA based on bnl (Dme)
